Relations of Homo sapiens CCDC170 in curated interaction databases, through Pathway Commons

CCDC170 interacts with ANLN (BioGRID) [PMID 31586073]; CCNH (IntAct/BioGRID) [PMID 25416956]; CYLD (BioGRID) [PMID 27591049]; EXOC1 (IntAct) [PMID 31413325]; HNF4A (BIND) [PMID 14988562]; MIS18A (IntAct/BioGRID) [PMID 28514442, 33961781]; RAD21 (BioGRID) [PMID 22145905]; RBM17 (IntAct/BioGRID) [PMID 32296183]; RDH11 (IntAct/BioGRID) [PMID 30021884]; RNF123 (BioGRID) [PMID 29676528]; SOX2 (BioGRID) [PMID 34732716].